TTK (TTK protein kinase)
Homo sapiens, KEA3, STRING library

Content: functional partners from STRING

Associated proteins (1190):
ASCL1, IP6K3, HARS2, SCYL2, PTPA, TMTC4, RAD54B, NWD2, NUP43, THOC1, ERBB2, MPHOSPH9, MOB2, MCM2, UCHL5, P4HA2, PTTG1, TUBE1, CTPS1, SACK1D, UBE2V2, IL2, AURKA, YWHAQ, CPSF3,
PIK3CA, DEK, KIFC1, SFN, BRD4, BHLHE40, PRIM2, CENPK, RFC1, UBE2C, WDR3, DDX27, ARHGAP6, ZWILCH, PCGF2, CDK18, SSB, TICRR, DDX11, C1orf115, TMPO, RTEL1, CETN1, EXOSC8, CAGE1,
DAXX, PA2G4, EMC3, PPP2R2D, PLK4, TOPBP1, POLN, OBSCN, MCM6, SPC25, CDC14A, PPP1CB, PNMA2, NEDD1, INTS13, SLC2A6, NRAS, PLK2, AZU1, SKA1, MAST2, CDCA5, RCBTB2, APC, NTS,
PPP2R2C, THAP4, ADCK2, TUBA4A, EHMT2, TP53BP1, PDS5B, UCK1, RFC5, DUSP4, ANXA5, NDC1, TUBB8, PPP1CC, GTF3C1, SMC1A, CDCA4, MVK, STAG3, TIGD6, MOB3C, CHAF1A, TUBGCP2, ADAM17, HDLBP,
RABGGTA, HNRNPAB, TTC4, RUMY3, HAT1, APOBEC3B, TP53I3, CDCA3, H2AX, TUBB6, E2F1, PIMREG, ZNF513, WRN, DUSP15, POLE4, PTEN, DRC11L, HPCA, PCDHA7, NCS1, MCM3, CEP55, RECQL4, PKNOX2,
NQO1, CDK17, ARHGEF39, DEPDC1B, ARHGEF9, RAD51C, TBL1X, CHEK1, SMARCA1, RFC2, VRK2, DNMT3B, KIF5B, ADSL, EPHA4, SUV39H1, NEIL3, LRRK1, SLC2A8, HSPA4, FURIN, GMPS, POLD1, EPM2A, ELOVL4,
EED, CACNA1D, STK10, IFIT5, CDC37, FEN1, KIF5A, NUP133, KIF15, F2, CLTB, HERC5, SERINC3, CEP135, CCDC34, NUP37, FBXO5, GTSE1, ITM2C, PIF1, ERCC6L, ANLN, SPAG1, ERCC4, MCM10,
RB1, EDF1, AATF, ADH6, ORC4, OIP5, EME1, GPRC5D, GGH, FZR1, LEKR1, SPNS1, EHMT1, RAD54L, IP6K2, CDK2, DNAJC9, PPP2R5E, CPAP, FMO4, TTC16, IFT80, KMT5B, PDSS1, VRK3,
MAP4K5, LGALS1, SLC35D4, CCNA1, DUSP6, WEE1, PRKDC, SSH3, IBTK, SRRM1, LMNA, TP63, CLPTM1L, ARHGAP11B, CCNA2, ESCO1, EP300, MCPH1, WDR33, KIF23, RFWD3, TUBGCP3, BIRC2, SCYL3, FANCA,
NCALD, NWD1, KPNB1, ZZEF1, AARS1, LGALS4, FANCM, DDIAS, CASP3, PSMA1, DSN1, P4HA1, KIF1A, SLC2A13, SGTB, TUBB1, SPRYD3, TUBAL3, MAST1, SGTA, SFI1, CCNF, ITGB3BP, YWHAZ, RACGAP1,
KIF2B, PCNT, KLHL21, ESPL1, FMNL3, DUSP26, CDKN3, IGF2BP3, TFDP1, YWHAE, TP53, ATAD5, LBR, CTNNB1, PPP2R3A, CCNG1, CDC20, PIP5K1B, WDR17, KIF22, DUSP19, RTKN2, SERINC5, DUSP7, RCBTB1,
DUSP1, P4HA3, CENPM, RRP1B, BARD1, ARMC1, CCDC77, MGME1, TUBG2, CDC16, SAMD7, KIF12, MAPRE2, FOXM1, MTFR2, DMWD, TTC33, MAD2L1, RAD21, STAG1, RBL2, CDKN2A, SNRPA1, CENPT, DEPDC1,
CCNB3, RCCD1, TTC8, ATM, MED29, LIN54, UBE2T, ZMPSTE24, CDKN1A, TOMM20, HSD17B1, CETN2, TTC32, CTAG1B, H2BC21, TRIM28, COCH, CTAG1A, SGO2, CSTF2, NUP155, MAD2L1BP, KIF2C, TYMS, CDC25A,
NCAPD2, KIF2A, FERMT1, STYX, WDFY1, KIF7, H3C2, CLIP4, POLA2, DHFR, RAD52, PBK, CKAP5, SUV39H2, ERC2, AURKB, ADAM7, TUBA1C, BBS4, CEP250, KIFC2, SSC5D, KIF21A, NEK2, EZH2,
TK1, SPDYA, LRR1, CENPU, DUSP3, RBBP7, SLC2A12, L3MBTL2, CIT, EEF1E1, TUBA3C, NSD2, OGT, CCNE1, TIMELESS, MSH4, RAN, SMARCAD1, MAGEA3, KIF18B, SLX1A, FANCG, EIF2AK4, MTHFD2, MCM8,
ATP2A3, ESR1, IPO5, MDM2, CALM3, SRPK1, CENPE, LY6K, CTR9, WDFY2, TUBG1, STMN1, NCAPG, FOXO1, KPNA7, NFYC, FAN1, HPCAL1, RPA4, CUL3, ADAM9, RUMY1, USP16, TERT, HELLS,
HAUS6, GCNA, BUB1B, KIF1C, PAGE4, IFIT1B, SCX, MAGEA1, FMNL1, TPST1, TBL1XR1, PAICS, NAA50, PLK5, APEX1, SMARCAL1, TSKU, CDK1, PSMD14, DUSP12, ORC1, ORC6, GINS1, RUMY2, CDK14,
TP53RK, MCM4, CHEK2, CDH1, DUSP22, STARD9, KIF14, POLE, SGO1, NMU, DLGAP5, EML5, PSMD1, RAPH1, INCENP, ARHGAP11A, DNAI4, STRADA, WDHD1, ANP32E, SHPRH, ADAM19, PPAT, CCND1, RFC3,
CDC14B, POLR3G, CSNK1E, TAF1B, IGF2BP2, CBX7, HSP90AA1, PCNA, LRRK2, NCLN, PLPPR1, SLC7A11, ACTL6A, KNTC1, E2F2, PDS5A, CSNK1G3, PHIP, ANAPC4, DPAGT1, CCDC150, ZBTB47, GADL1, SLC39A1, E2F3,
CLSPN, MSH3, RRP1, TOP2A, BORA, RPL7A, FAM111B, YWHAG, SMARCA4, PSRC1, UCK2, PI4KA, BRWD3, RAD21L1, BMI1, HMGB3, TCF7L2, DTL, TRIP13, CHRAC1, UBQLN1, CBX2, ITM2B, ASPSCR1, CDC45,
CSE1L, BUB1, ASTE1, POLE2, HELQ, KIF6, EPHB2, UHRF1, EXO1, DUSP13B, RMI2, BAZ1A, CENPI, TESMIN, TAF5, SCMH1, MCM9, XPO5, MTBP, CENPF, TOP2B, CDCA7L, TUBA3D, KLC4, CSNK2A3,
TNK2, KIF4A, PPP2R5B, VSNL1, CDCA8, SLBP, LGALS3BP, FIGNL1, CKAP2L, ZNF207, KRT8, TACC2, PLK1, TOGARAM1, ALK, KPNA2, ERCC5, CEP120, MAPRE1, DUSP10, KIF27, PPP2R5C, ZNF367, PALS2, TEN1-CDK3,
NVL, RMI1, NUP93, COL16A1, CEP192, TSG101, POC1A, WDR20, CDC7, CETN3, FXYD3, MMS22L, KLC1, CLTA, DTYMK, NIPBL, PRPS1, SNX15, PPP2R2B, HERC1, TEX30, TUBB4A, DNA2, WDR77, CDT1,
DHX9, NAE1, TAF5L, NUP35, TUBA1B, SKA3, MCMBP, RBL1, TEDC2, STAG2, TFAP2A, WDR38, SNRPD1, DARS2, SSRP1, EML2, ALS2, LONRF2, BCL2L1, TOP3A, RRM2, RPS6KC1, YWHAB, RPSA2, TTN,
TMTC2, NPM3, DCLRE1A, ZNF688, SMAD4, CENPH, FERMT2, LIG1, RECQL, SLX1B, AHCTF1, GSTK1, MYBL2, UBQLN4, TRAIP, KIF16B, ZNF655, SLC2A10, XPOT, SPAG4, KIF21B, MXD1, NCAPH2, ADAM15, CFAP44,
GAS2L3, PPP3R1, PABPN1, KDM6A, MSH6, UPF1, MND1, TCF19, MIS18A, GINS2, FANCL, KIF5C, ARHGAP19, NCAPD3, MCM7, WEE2, ARHGAP36, FMO2, SUZ12, CCP110, TMSB15A, KIF25, TPPP3, DNAJB13, YEATS4,
PRIM1, NCAPH, DUSP8, NEK6, CCNB1, HMGN3, GNE, ZNF668, PPP2R2A, PTPDC1, DPM2, UBA1, DUSP23, SSH1, PI4KB, ESCO2, MTHFD1L, BRCA2, SRRT, CENPP, KIF18A, HGH1, CENPA, PRODH, TPST2,
NUP205, LMNB1, TPX2, FANCI, E2F8, RRM1, MSH2, DUSP2, PKMYT1, GPSM2, P4HTM, PRC1, TMEM97, FIGN, CDC25C, EGLN2, USP32, ATP2A2, MUS81, KIF4B, FAAP24, PPP2R5D, TBCE, LYAR, CEP20,
SHCBP1, UBE4A, CCNO, ETS1, SAC3D1, SAMD11, TELO2, SAAL1, SMC5, ZGRF1, MLH1, GYPC, UTRN, TMBIM6, KIF26A, CALM1, KNSTRN, CDADC1, CDC37L1, G2E3, CENPO, MUTYH, TEP1, MAOA, SLC67A1,
CLTCL1, MCM5, HASPIN, NTAN1, A1BG-AS1, PLAC1, NUF2, POLD3, DUSP5, ETV4, POLR2A, ALB, CKAP2, TIPIN, SET, DNM1L, SSH2, STIP1, DROSHA, HSPA4L, POLQ, BRWD1, DSCC1, KDM1A, ATAD2,
ECT2L, RRM2B, SPO11, ORC5, SERINC1, FMO5, TPR, RANBP1, SERINC4, KIF11, MUC5B, USP1, CIP2A, NEK7, ASF1A, CDK4, TACC3, SEPHS1, PPIP5K2, H2AC20, FANCD2, IFIT3, FANCB, ORC2, AURKC,
ILF3, TBC1D31, CDKN2C, CSTF1, TMTC1, GEMIN5, HSPD1, PPIP5K1, STYXL2, CIAPIN1, RGS22, ZW10, KLC2, FBXO39, ASF1B, CSNK2A1, FKBPL, HAUS8, PRPS1L1, RAD9A, TUBA1A, RNF2, DSTYK, H3-7, ZBTB17,
WDR37, NUP153, WDR18, CLASP1, DONSON, SERINC2, CDCA7, CDK16, CDC42, HMGB1, C5orf22, PPP3CA, POLD2, IFITM10, RABGAP1, ATRX, DKC1, MYO19, TGFBI, GALK2, RING1, WDR97, PCDHA9, WDR5, RDM1,
HMGCLL1, CKS1B, MKI67, HAUS1, GRTP1, TUBA8, XPO1, UNG, PI4K2B, FIRRM, RPA1, GBP5, SLX4, DVL2, DNAAF4, BSN, SASS6, IFIT1, BUB3, ATAD1, HMMR, MELK, SLF1, KIF13A, E2F5,
NELFB, ILF2, TTC31, RCC1, CDC25B, IFT122, EGFR, FAM3C, EML4, BLM, ACOT2, RAD51, CENPL, CCT2, TADA2A, RNF43, HRAS, MOB3A, RAD18, SLC19A2, NPHP3, TTC12, SCYL1, FBH1, GINS4,
PPP1CA, BRIP1, PAX6, RAD51AP1, TTC28, DBF4, BCL2L12, MAST4, E2F6, TFAM, MEA1, KIF24, SLC16A1, BRIX1, MIS12, KIF9, NRDE2, MAPRE3, REV1, ODAD4, KNOP1, ZWINT, IQGAP3, MEIG1, SPDL1,
CDC27, STK17B, IP6K1, VRK1, CT55, AJUBA, IFT88, KIF19, SAPCD2, CHAC2, IPO4, TTF2, FANCF, SMARCA2, KIF20A, HAUS4, TMTC3, CENPN, HAUS5, AARS2, DDX39A, MXD3, CDC23, TBC1D30, SMC4,
SMARCA5, HARS1, COL6A2, SKP2, TUBB4B, CCNH, PKIG, IFIT2, TYRP1, CCT5, NUSAP1, ERI3, HDAC1, CALM2, KDM6B, EFCAB11, CCDC18, TTC24, CENPS, DUSP29, PHC1, KIFC3, AUNIP, GADD45A, MOB1B,
POLA1, CTNNAL1, FBXW7, CCNB2, LIN28A, WDR76, CLPTM1, WAPL, XRCC2, DAAM1, TUBGCP6, TRIM59, PASK, PKNOX1, EML3, GAPDH, DCP1B, E2F7, CDC20B, KIF26B, CARMIL2, NASP, CSNK2A2, ZRANB3, TCP1,
PTK7, DUSP16, TBL2, NEK9, TBC1D2, SKA2, CC2D1A, NCAPG2, DIAPH3, ADH1B, CDK6, TOMM34, LMNB2, INS, PPP2CB, KIF13B, RPGR, TNNC1, RIF1, CMSS1, FMNL2, RPSA, UHRF2, CEP152, PPP4C,
MAGEA2B, KLC3, DUSP9, CDC6, KCTD6, SPAST, PCSK7, LRCH2, FBXO45, CDK3, GINS3, RBBP8, PCGF6, YWHAH, PHC2, DGUOK, SERGEF, KIF1B, H2AZ2, WDTC1, MDK, BFAR, MOB1A, H2AZ1, MIS18BP1,
EML6, RNASEH2A, TTC19, NSD1, MSH5, CCNI2, NAA11, NUP160, LRP8, BACE1, GNB1L, UBE4B, HSPA5, KNL1, HJURP, MAGEA2, PSMC3IP, MOB3B, ORC3, CCNG2, ASPM, MAST3, MGAM, RECQL5, MAGEA12,
REC8, KIF20B, SRSF1, PCLAF, SNX19, SPC24, COP1, CDCA2, STRADB, KIF17, NOP14, NFKBIL1, DCTD, PPP2CA, CKS2, PARP2, TUBA3E, RUMY4, KRAS, SETDB1, FYRD1, APPBP2, RANBP9, TUBB2A, DNMT1,
CFI, MYC, KIF3A, ADH5, KIF3C, CSNK1D, PARPBP, DHX15, EIF2AK1, THOC3, PRR11, SMC3, CEP128, HBM, CBX3, CFP, CCNJL, LIG4, RYBP, SETMAR, CCNE2, CORO1C, MAD1L1, PLK3, CEP78,
CENPW, DNAJC8, NPM1, GAK, TBC1D2B, NUP107, BRCA1, RPLP0, MAD2L2, CDK15, PPP1R7, RPA3, RCC2, SUGT1, RUVBL2, PARP1, TBC1D14, KIF3B, ABL1, SMAD2, CCNP, H2AC14, REV3L, SLK, TUBD1,
STIL, SPAG5, HERC2, BAZ1B, HECTD4, CPEB2, LIN9, PRMT5, ANAPC5, WDR59, NOTCH1, CCNI, RFC4, LONRF3, MAP2K1, HDAC2, COL5A2, LAMP2, TOP1, RPS6KA1, PTTG2, BIRC5, MCMDC2, SMC6, CHAF1B,
H2AC18, UBE2S, GMNN, RCC1L, PSAT1, TYR, NSD3, PGR, IGF2BP1, GEN1, CCDC138, TROAP, MASTL, CENPQ, RERGL, EIF2AK3, ZBTB25, WDR12, CEP72, ANAPC1, TUBB2B, TUBB, DUT, TUBB8B, SMC1B,
NDC80, PPP2R5A, DBF4B, CTSV, SMC2, STYXL1, CHTF18, LIG3, EML1, SAE1, POLH, HMGB2, E2F4, RPAP3, ECT2
